Leigh disease(DOID:3652)
Caenorhabditis elegans, WormEnrichr library Human Diseases from WormBase 2018

Set type: genes linked to a human disease

Genes (14):
- cox-10 (Protoheme IX farnesyltransferase, mitochondrial)
- cox-15 (EOG090X04TT)
- lpd-5 (NADH dehydrogenase)
- M04B2.4 (FAD-dependent oxidoreductase domain-containing protein 1)
- ndua-12 (putative NADH dehydrogenase)
- ndua-2 (NADH dehydrogenase)
- nduf-7 (putative NADH dehydrogenase)
- nduf-9 (NADH dehydrogenase)
- ndus-8 (putative NADH dehydrogenase)
- nuaf-6 (Phytoene synthase)
- nuo-2 (NADH dehydrogenase)
- sdha-1 (Succinate dehydrogenase)
- sdha-2 (Succinate dehydrogenase)
- sft-1 (SURF1-like protein)
